# Shukla-Vernon syndrome

Organism: Xenopus tropicalis
Source: Alliance of Genome Resources disease annotations
Evidence codes: IEA electronic annotation

A syndrome characterized by global developmental delay, variably impaired intellectual development, variable dysmorphic features, and behavioral abnormalities, including autism spectrum disorder and ADHD that has material basis in hemizygous mutation in the BCORL1 gene on chromosome Xq26.1.

Associated genes (1):
- bcorl1 (BCL6 corepressor like 1): implicated via orthology, IEA based on BCORL1 (Hsa)

Identifier: DOID:0111841
Synonyms: BCORL1-RELATED CONDITION; SHUVER
Parent terms: is a X-linked recessive disease; is a syndrome; is a Neurodevelopmental Disorders
